# Regulatory T(Treg) cell_Bladder_Human

Organism: Homo sapiens
Source: Harmonizome dataset CellMarker Gene-Cell Type Associations
Set type: cell type
Association: gene-cell type associations by data aggregation
Measurement: association by data aggregation

Regulatory T(Treg) cell cell from Bladder tissue from Human (CL_0000815) (CellMarker)

Genes (7):
CTLA4, FOXP3, IL2RA, TIGIT, TNFRSF18, TNFRSF4, TNFRSF9
